Organism: Homo sapiens
Source: MSigDB 2026.2.Hs, GO biological process

Members (5):
- CIITA (class II major histocompatibility complex transactivator)
- HSPH1 (heat shock protein family H (Hsp110) member 1)
- IFNL1 (interferon lambda 1)
- NLRC5 (NLR family CARD domain containing 5)
- NLRP12 (NLR family pyrin domain containing 12)

Set: GOBP_POSITIVE_REGULATION_OF_MHC_CLASS_I_BIOSYNTHETIC_PROCESS
positive regulation of MHC class I biosynthetic process
Exact source: GO:0045345
